Organism: Mus musculus
Source: Enrichr library MGI Mammalian Phenotype 2017
Set type: genes associated with a phenotype

Genes (10):
Cwc27, Cpap, Fkbp10, Fubp1, Oga, Ift140, Pcnt, Ehmt1, Mad2l2, Igf2

Gene set: MP:0010865 prenatal growth retardation
